PDK1
Homo sapiens, Harmonizome dataset KEA Substrates of Kinases

pyruvate dehydrogenase kinase, isozyme 1. Pyruvate dehydrogenase (PDH) is a mitochondrial multienzyme complex that catalyzes the oxidative decarboxylation of pyruvate and is one of the major enzymes responsible for the regulation of homeostasis of carbohydrate fuels in mammals. The enzymatic activity is regulated by a phosphorylation/dephosphorylation cycle. Phosphorylation of PDH by a specific pyruvate dehydrogenase kinase (PDK) results in inactivation. Multiple alternatively spliced transcript variants have been found for this gene. [provided by RefSeq, Jun 2013] (NCBI Entrez Gene Database, 5163)

Link: http://www.ncbi.nlm.nih.gov/gene/5163
Set type: kinase
Association: substrate-kinase associations from low-throughput or high-throughput phosphoproteomics data
Measurement: association by data aggregation

Genes (32):
RPS6KA3, SGK1, RPS6KB1, EPAS1, AKT1, RPS6KA1, PRKACA, PDPK1, YWHAQ, MAP2K1, SGK3, MAP2K2, ITGB3, PKN1, PDK1, PKN2, AKT2, PRKCD, AKT3, SGK2, PAK1, PRKCZ, MAP4K1, PDHA2, PDHA1,
PRKCA, MAP3K5, PRKCE, PRKCH, PRKCG, ADRB2, TSSK3
